neuroinflammatory response
Rattus norvegicus, Gene Ontology annotations

The immediate defensive reaction by neural vertebrate tissue to infection or injury caused by chemical or physical agents.

Identifier: GO:0150076
Synonyms: nerve tissue inflammatory response; nervous tissue inflammatory response; neural tissue inflammatory response
Parent terms: is a inflammatory response
Child terms with annotated genes: glial cell activation (49); reactive gliosis (7)
Aspect: biological process
Evidence codes: IDA direct assay; ISO sequence orthology; ISS sequence or structural similarity

Genes annotated directly (3):
- Adcy8 (adenylate cyclase 8): involved in, ISS; ISO
- Ifng (interferon gamma): involved in, IDA (occurs in microglial cell; occurs in presumptive midbrain) PMID:27235345
- Il4 (interleukin 4): involved in, IDA (occurs in microglial cell; occurs in presumptive midbrain) PMID:27235345

Genes annotated directly: acts upstream of or within, ISO (7):
- Lyn (LYN proto-oncogene, Src family tyrosine kinase)
- Psen2 (presenilin 2)
- Ccdc39 (coiled-coil domain 39 molecular ruler complex subunit)
- Naglu (N-acetyl-alpha-glucosaminidase)
- Bpgm (bisphosphoglycerate mutase)
- Ulk4 (unc-51 like kinase 4)
- Vps13a (vacuolar protein sorting 13 homolog A)

Genes annotated directly: involved in, ISO (4):
Trem2, Adcy1, Vps54, Nr3c1

Further genes annotated to more specific terms (51):
- Itgb1 (integrin subunit beta 1)
- Pomt2 (protein-O-mannosyltransferase 2)
- Cntf (ciliary neurotrophic factor)
- Lrp1 (LDL receptor related protein 1)
- Tnf (tumor necrosis factor)
- Il1b (interleukin 1 beta)
- Cx3cr1 (C-X3-C motif chemokine receptor 1)
- Tlr6 (toll-like receptor 6)
- Zeb2 (zinc finger E-box binding homeobox 2)
- Nampt (nicotinamide phosphoribosyltransferase)
- Tlr3 (toll-like receptor 3)
- Trpv1 (transient receptor potential cation channel, subfamily V, member 1)
- Csf1r (colony stimulating factor 1 receptor)
- Bace2 (beta-secretase 2)
- Pomgnt1 (protein O-linked mannose N-acetylglucosaminyltransferase 1 (beta 1,2-))
- Tyrobp (transmembrane immune signaling adaptor Tyrobp)
- C1qa (complement C1q A chain)
- Tnfrsf1a (TNF receptor superfamily member 1A)
- Il13 (interleukin 13)
- Adora2a (adenosine A2a receptor)
- Ifngr1 (interferon gamma receptor 1)
- Casp1 (caspase 1)
- Tlr4 (toll-like receptor 4)
- Ager (advanced glycosylation end product-specific receptor)
- Kcnj8 (potassium inwardly-rectifying channel, subfamily J, member 8)
- Tlr2 (toll-like receptor 2)
- Itgam (integrin subunit alpha M)
- Agt (angiotensinogen)
- Fpr2 (formyl peptide receptor 2)
- Slc9a6 (solute carrier family 9 member A6)
- Jak2 (Janus kinase 2)
- Il10 (interleukin 10)
- Gnat2 (G protein subunit alpha transducin 2)
- Myo5a (myosin VA)
- Il10ra (interleukin 10 receptor subunit alpha)
- Il33 (interleukin 33)
- Tlr1 (toll-like receptor 1)
- Tlr9 (toll-like receptor 9)
- Large1 (LARGE xylosyl- and glucuronyltransferase 1)
- Grn (granulin precursor)
- App (amyloid beta precursor protein)
- Jun (Jun proto-oncogene, AP-1 transcription factor subunit)
- Clu (clusterin)
- Ifngr2 (interferon gamma receptor 2)
- Mt2 (metallothionein 2)
- Smo (smoothened, frizzled class receptor)
- C5ar1 (complement C5a receptor 1)
- Egfr (epidermal growth factor receptor)
- Psen1 (presenilin 1)
- Snca (synuclein alpha)
- Cx3cl1 (C-X3-C motif chemokine ligand 1)
